Organism: Candida parapsilosis CDC317
Source: Gene Ontology annotations
Aspect: molecular function
Evidence codes: IEA electronic annotation

Genes annotated directly (1):
- CPAR2_204410 (uncharacterized protein): enables, IEA

GO term: recombinase activator activity
Binds to and increases the activity of a recombinase.
Identifier: GO:0120230
Parent terms: is a enzyme activator activity
